Structure: ILshR
Species: Caenorhabditis elegans
Database: WormBase anatomy annotations
Description: Inner labial sheath
Identifier: WBbt:0004527
Parent terms: is a IL sheath cell; part of IL sensillum right; part of anterior ganglion (ant)

Genes expressed here (3):
- inx-13 (Innexin): WBPaper00034741 | enriched, WBPaper00061340
- nhr-67 (Nuclear hormone receptor family member nhr-67): WBPaper00035106
- ptr-10 (SSD domain-containing protein): WBPaper00031917 | enriched, WBPaper00061340

Genes expressed here: enriched, WBPaper00061340 (296):
W07G4.8, Y38H6A.5, sra-32, Y38A10A.11, uig-1, inx-12, dma-1, let-653, cyp-29A2, K09H11.9, F13H10.6, par-3, sru-27, scly-1, perm-5, T02B11.6, F47H4.2, nhr-49, gly-3, gpx-5, srx-74, swt-2, R11G1.2, Y22D7AL.6, C54G4.7,
C06E4.2, Y57E12AR.1, C45E5.1, C09B8.8, BE10.4, slt-1, cutl-24, hhat-2, T23F2.3, ZK856.7, Y20F4.4, his-48, F55D12.1, lact-2, C01B10.11, fox-1, clc-5, moc-6, C09F12.2, ZC412.5, M05B5.3, lgc-27, ugt-55, aqp-2, gmap-2,
acl-11, W09G12.10, C04A11.1, H05C05.4, mnr-1, Y34B4A.4, che-14, col-9, ifa-1, nhr-61, mca-2, nas-13, srx-76, lipl-6, F13E9.11, F58E6.11, F14D7.2, ZK896.5, fbxb-24, hil-7, nhr-221, snf-3, trpa-2, vet-2, ltd-1,
cutl-21, F57G12.2, ptr-22, K11G9.5, gmeb-3, W03G11.4, F44D12.6, cyld-1, C07A9.12, pros-1, aff-1, ZC449.4, F20G2.3, T13C2.2, npr-36, ztf-1, F54C8.6, txt-17, phaf-1, ZK563.2, C17G1.5, ZK470.14, R03A10.5, hgap-2, hhat-1,
C08G9.2, ZK546.2, ttr-15, T23B3.2, grl-1, clp-7, nhr-56, col-177, fbxb-36, pqn-83, ttr-43, C03G6.17, C54F6.12, mab-31, T07F12.1, zmp-5, dis-3, gst-5, pqn-35, C25E10.5, nhr-55, frl-1, F08G12.11, hsp-43, fln-2,
R01H10.4, lpr-3, madf-1, zig-8, D2030.12, wrk-1, ZC449.5, lgc-33, kup-1, gst-35, flcn-1, spp-19, Y69H2.3, ttr-31, dhsl-4, nhr-23, T10B5.10, bed-3, C11H1.9, srj-38, dbd-14, fmo-2, F59B2.14, nex-3, T01C8.2,
hum-2, nlp-16, ZK131.11, nhr-58, axl-1, exc-12, kcc-3, F32A5.4, zfh-2, dap-1, srg-23, srlf-31, rdy-2, fmo-4, blmp-1, magu-2, let-4, col-98, ZK1128.7, fem-3, atgp-2, ZC412.10, mfb-1, C38C3.6, C23H3.2,
dhs-3, best-13, ptr-15, cyp-33A1, F11E6.8, mam-8, dyf-4, mex-3, faah-4, srlf-1, ddo-3, gegf-1, lgl-1, hot-6, F26F12.3, ttr-26, T25B9.12, C30F12.5, fbxo-11.2, C09F5.1, nhr-91, lron-14, K02G10.5, tth-1, marc-4,
fbxb-2, K02E10.6, flp-15, F59F5.7, ZC84.7, egl-38, T27E9.6, exc-7, inx-5, F52C9.5, C01C10.2, F53E4.2, R05G6.10, str-169, ifa-4, clc-8, gcy-22, M03E7.2, F10E9.12, gst-21, lpr-6, Y110A2AL.4, exc-1, syx-2, F53B3.3,
F09C6.11, T19C3.4, Y32G9B.1, lpr-1, C26B9.6, Y71F9AL.10, magi-1, atf-8, cdh-3, spig-1, F35H8.2, gst-10, cepr-104.2, F33G12.6, srd-54, ttr-18, W06A11.1, C11H1.7, gst-28, M03F8.5, pac-1, sdz-33, T03D8.6, mup-4, lfi-1,
hrg-1, ifb-1, T04C12.8, Y54G2A.26, C43D7.4, obr-2, Y54G2A.11, kri-1, lpr-4, twk-16, R09A8.5, T04C12.11, sdz-6, mom-1, C01F1.5, T19D12.6, clc-2, pugs-4, F46G11.2, cutl-28, bug-1, F16F9.4, Y40B10A.9, suox-1, srx-18,
Y12A6A.1, C49C3.15, phlp-2, C49C8.8, sel-7, F22B7.1, T05A7.7, K12G11.6, nhr-183, C02F12.8, ttr-51, nlp-57, F26D11.1, ZK688.7, clp-10, nhr-126, F54D12.2, ceh-31, R08A2.5, oac-46, C26B9.3
